# prostaglandin biosynthetic process

Organism: Caenorhabditis elegans
Source: Gene Ontology annotations
Aspect: biological process
Evidence codes: IEA electronic annotation

The chemical reactions and pathways resulting in the formation of prostaglandins, any of a group of biologically active metabolites which contain a cyclopentane ring.

Genes annotated directly (1):
- pges-2 (Prostaglandin E synthase 2): involved in, IEA

Identifier: GO:0001516
Synonyms: prostaglandin anabolism; prostaglandin biosynthesis; prostaglandin formation; prostaglandin synthesis
Parent terms: is a prostaglandin metabolic process; is a prostanoid biosynthetic process
